Organism: Drosophila melanogaster
Source: Alliance of Genome Resources disease annotations
Evidence codes: IEA electronic annotation

Associated genes (1):
- Tat (Tyrosine aminotransferase): implicated via orthology, IEA based on TAT (Hsa)

Disease: tyrosinemia type II
A tyrosinemia that has material basis in deficiency of hepatic tyrosine aminotransferase located in the liver and is characterized by keratitis, painful palmoplantar hyperkeratosis, mental retardation, and elevated serum tyrosine levels.
Identifier: DOID:0050725
Synonyms: hereditary tyrosinemia type II; oculocutaneous tyrosinemia; Richner-Hanhart syndrome; Richner-Hanhart syndromes; Richner-Hanhart syndrome, tyrosinosis, oculocutaneous type; type 2 tyrosinemia
Parent terms: is a skin disease; is a liver disease; is a tyrosinemia
